Organism: Homo sapiens
Source: Harmonizome dataset GeneRIF Biological Term Annotations
Set type: biological term
Association: gene-biological term associations from literature-supported statements describing functions of genes
Measurement: association by literature curation

Genes (7):
- SFTPA1 (surfactant protein A1)
- AGTR1 (angiotensin II receptor type 1)
- CALCA (calcitonin related polypeptide alpha)
- SFTPD (surfactant protein D)
- CCL18 (C-C motif chemokine ligand 18)
- SFTPC (surfactant protein C)
- CXCL12 (C-X-C motif chemokine ligand 12)

Set: pneumonias
